miR-374-5p
Homo sapiens, TargetScan Human 7.2

Method: predicted from conserved seed matches in 3' UTRs; 8mer sites are usually the strongest, then 7mer-m8 and 7mer-A1

Predicted targets whose best site is 7mer-a1 (85):
ABCB11, ANAPC16, ANK3, APC, ARCN1, ARIH2, ARL5A, ASB4, BCAT1, BEND4, BZW1, C19orf81, CA12, CALCOCO1, CDA, CFAP44, CNIH1, CORO1C, CRAMP1, CTDNEP1, CYTH3, DCUN1D1, DGAT2, EDEM3, EPB41L1,
ERC1, FRS2, GLIS3, GNPTG, GPT2, GRAMD4, HSD11B1, HSPA9, IQCK, ITGB1BP1, KIAA0408, KRR1, L1CAM, LARP4, LIG3, MAPRE2, MIA2, MSH3, MTCL3, MZT1, NAA35, NUP85, ONECUT3, PABPC1, PAPLN,
PCF11, PNPT1, POC1B-GALNT4, PSD2, PTGES3L, RAB22A, RASA1, RP11-407N17.3, SEC23B, SEC23IP, SERTAD4, SETBP1, SGIP1, SH3BP5, SLC16A1, SLC25A33, SLC30A5, SLC35A3, SLC35B3, SLC7A14, SMYD4, STK4, STX7, TCF21, TLR4,
TNKS2, TNRC18, UBE2B, UBE2I, USP15, USP38, USP47, ZC3H6, ZFP91, ZNF710

Predicted targets whose best site is 7mer-m8 (317):
PPM1H CLDN14 CDC73 MME DZIP1L NFIA EPS15 LPAR3 SCOC NCOA1 SLC6A14 HAPSTR1 SLC71A1 PURA SYP UBE2E3 GPR75 HOXA11 SF1 SPRY2 EFNA2 ESRRG CDC42EP3 GABPB2 NR4A3
PCGF3 MEX3A FOXO1 NR3C1 PCDHA8 OSBP FGFR2 MECP2 RAB5B RNF44 PPP2R2C EIF4G2 PCNX1 ADNP TTBK2 CSMD2 SHOC2 PKIA AGFG2 ARHGAP20 ELAC2 NR4A2 PPP1R3F ETV5 CTTNBP2NL
ZBTB20 SKI PHRF1 PLPP3 NFIX CDC42BPG PCDHA3 SPPL3 FBXO42 BCL11B RNF214 SETD2 ST8SIA4 RER1 IL1RAPL1 ARID2 AFF1 ETV3 SLC6A5 PITPNC1 RC3H1 ABCG2 LMLN SLIT3 LINC01664
PGR ST8SIA2 RAI1 SRFBP1 DIPK2A METRNL DYRK1A EFNB2 TCF4 PLCE1 TENM1 MLX LHX5 TRAPPC8 IGSF10 CLIP4 VCPIP1 EIF3A PSME3 DESI1 MFAP3L CEBPA CDYL2 PCDHA10 MOB4
CILK1 ZER1 CHRM2 CYBRD1 SCN1A ADGRL2 KIRREL1 PAPPA AMD1 POU4F1 PMEPA1 NMT1 SLC30A10 QKI ZNF516 GRAMD1B PCDHA5 ZNF281 HLF CSNK1G1 BARHL2 KLF7 GPC6 ZC3H7B PCDHAC2
TAFA2 FZD5 MYO9A NRDE2 TOR1AIP1 PIK3CA CNOT2 SNTB2 RNF222 MEX3B CDK19 BHLHE40 NPTX2 PDE3A HIPK2 VWC2 RORB AFF3 SEZ6 TRPV3 PCDHA6 ZEB2 PDE4A PTPRG TLE4
PHACTR2 CCDC89 HCFC1 PCDHA4 CELF2 ST6GALNAC3 LPP PNRC1 ZNF644 FOXP1 ARL2BP MAP2 GBX2 HOXD11 EPHA8 ZNF771 RNF11 ACSL6 ZZZ3 PDE4D GOPC PPP6R1 MBNL2 CCNL1 STRN
COG3 PLXNA2 PDZD2 CRNKL1 DCLK1 SCN2B ZCCHC24 AFF4 PCDHAC1 RAB10 SLC6A17 RBFOX2 PTEN RAB1A SEMA5A CD40LG CHST2 PROK2 MINDY2 TFAP4 TEAD3 SYNE1 FGF18 SPPL2A CNTN4
CTDSPL2 PHF21A FAM13C HUNK ZDHHC9 SMAD6 ACTN1 MEF2D ATP8B2 CRTC2 ZCCHC14 ZBTB10 MBD5 SCN5A CCNE2 AKT3 SP1 SMARCAD1 TMSB10 CD47 EIF4G1 ETV6 UBA6 PIKFYVE BMPER
TBX4 PAPPA2 POGZ DENND4A USP30 RFTN2 TMEM161B KTN1 TMEM38B PCDHA11 XK NIPBL PCDHA9 FGF9 RAB2A UBE2J1 CEMIP RYBP SERTAD2 PTPN11 FGF12 FOSB PCDHA13 ACTN4 CALD1
MGAT4A GTF2A2 TAOK1 PLXNC1 SHISA6 BRINP3 NCOA2 PI15 RCAN1 NOVA1 RASSF8 GNB2 SATB1 MSX1 KLF3 GMEB1 RIPOR2 GATA3 LHFPL2 PCDHA2 PRIMA1 RAB38 RALGDS HSPE1-MOB4 PCDHA7
SNTB1 BACE1 EDAR RBM27 SRPK2 NCBP1 PAX6 TET2 ZBTB34 SRCIN1 PDPK1 SRGAP1 PCDHA12 SETD7 DLG3 HSPH1 GABPA UBXN4 NOG LCOR ABCE1 PRKG1 PCDHA1 INHBB SAP30
MEIS1 WNT3 NFKBIZ BSDC1 MAPK1IP1L NFIB NPPC UBE2H GTPBP1 RMND5A ONECUT2 NTN1 VAMP2 DMD NUMBL PRPF38B SETD1B

Predicted targets whose best site is 8mer (349):
SIX6 CHD7 ELOVL7 YOD1 TENT2 FECH SPOPL ANLN NEO1 TCERG1 EIF2S2 ADAM10 FBXO32 ABCA8 RAB21 BOLA3 LARP4B SLC25A16 PLEKHM3 ACVR2B HR N4BP2 DNMT3A UHMK1 HERC2
SLC2A2 TAF5L NEUROG2 FOXG1 KAT6A TGFA NTF3 WNT2B NRG2 NCKAP1 GLG1 SWT1 LDLRAD4 PRPF40A CYP7B1 EIF4E ZBTB43 FAM216A AKAP6 ARL15 PDE7B INHBA DUSP19 PDE10A TMEM108
SPTLC1 SLC30A1 MED12L CYFIP1 AKT1 TAF4B DOK6 TTLL7 SCIN GTPBP10 ADAMTS5 HDAC9 CCL22 CREB1 STX17 SLC15A4 ZMAT3 HAPLN1 LEMD3 MYLK PAQR3 CCN6 RFESD MED13 KIF20A
ZC3H8 PLD5 BTBD7 C1QL3 SCRN3 IQSEC2 AP005482.1 CADM2 FRMPD4 MSI2 CNOT8 CAPZA2 STYX COA8 LCA5 XPOT ING1 JMY NXPE3 ZNF207 DSG3 DACH1 AHDC1 ZSWIM6 IL10
H3-3B DR1 PKNOX1 KLF8 SOCS4 ETNK1 UGCG RASA2 NFYB SUCNR1 PDP2 SNTG1 ABR PWWP3B ARHGAP23 RANBP9 DNAJB1 EDIL3 ATP2B2 DBR1 ANKRD13C ASCL1 STMN2 TMC7 LPAR1
TRAPPC13 BIRC3 GNPNAT1 RALA PRR16 HOXA10 TACC1 ADRB1 ATP1A1 FBXL3 MYZAP EN1 JAM2 BICC1 SYDE2 BMP2 NKX2-2 PELI1 RNF115 PPM1K ATF2 SLC24A2 GPR161 ATAD1 BLOC1S6
ZFAND4 KLHL29 ADORA2B SPICE1 GADD45A FGF5 MKX NEUROD1 STXBP5 TXNL1 MAPK6 MYO10 FOXD3 PALS2 KERA CCL8 TPRG1 ZNF462 RGS7BP RFX4 IFIT5 EN2 PPARGC1A SHANK3 ZNF423
NEDD4L PMPCB HGF PRRG1 COPS2 NHLRC2 SNRPC NLN CYP26B1 KCTD19 SRSF7 ZNF81 IRS4 RFX3 PPIG PIGW C11orf58 DNAJC6 SNX17 CSRNP3 KANSL1L IKZF2 DUSP6 ST18 MCFD2
RSF1 SOX4 MAP3K2 NUAK1 TMEM123 MINAR1 ATAD2 RSRC2 PDE8B NRK HSDL2 ARHGAP5 RRP15 CEBPB HSPA4 NRN1 ZDHHC5 HES1 FNIP1 TRERF1 PUM2 POMP TSPOAP1 CAMSAP2 DSEL
EPHA4 CPEB4 CNST SEMA3D WNT16 DNAJC22 UST STUM WWC2 KDM7A ZNF704 RORA HECTD4 ANTXR2 MBNL1 ZBTB46 ATXN7 ATMIN ZNF189 LARP1 NCK1 CRIM1 DCAF1 TRPM3 MYT1L
FAF2 CSMD1 FZD8 KLHL18 MICAL2 L3HYPDH ZDHHC20 CCL2 PARP8 VEGFC PURG WDR37 ARHGEF40 ELAVL4 LSAMP FAM169A DZIP1 AK4 HEG1 OSTF1 GAS7 PSMF1 ZNF236 TMEM184C GPR50
CCDC148 EGR2 CERS3 TMEM267 SP4 RGS14 SSX2IP PPTC7 SKIC3 TXLNB SLC10A7 CEP350 RNF38 PARD6B RELCH EIF2AK4 SYT14 ANKRD12 BTBD9 MAP2K6 AMN METTL21A HSBP1 NFIL3 TMEM185A
GRIN2B MON2 ZCWPW2 QTMAN NR2F2 TFDP1 C11orf87 CRK RNF14 FABP2 KCNJ6 PRKCA DCP2 FAM222B ASPN HECTD1 KCNN3 CREB3L2 MMP14 PCDH10 MIPOL1 CYP26A1 ZDHHC3 RTKN2 RHOQ
TNRC6A FOXD2 MYORG PITX2 TET3 TBC1D9 OCRL C5orf47 RIC1 WRN MAP2K4 TOP1 LIN9 CAND1 VCAM1 WNT5A PRKCE ABAT SP3 DMXL1 ATXN1 STK38L HOXA1 WDR11
